adenosine deaminase activity
Caenorhabditis elegans, Gene Ontology annotations

Catalysis of the reaction: adenosine + H2O = inosine + NH4+.

Identifier: GO:0004000
Synonyms: adenosine deaminase reaction
Parent terms: is a hydrolase activity, acting on carbon-nitrogen (but not peptide) bonds, in cyclic amidines; is a deaminase activity
Child terms with annotated genes: tRNA-specific adenosine deaminase activity (3)
Aspect: molecular function
Evidence codes: IBA biological aspect of ancestor; IEA electronic annotation

Genes annotated directly (2):
- adal-1 (Adenosine deaminase-like protein): enables, IBA
- adah-1 (adenosine deaminase): enables, IBA; IEA

Genes annotated directly: enables, IEA (4):
adr-1, adr-2, ampd-1, D2005.1

Further genes annotated to more specific terms (1):
- JC8.4 (CMP/dCMP-type deaminase domain-containing protein)
